BLMH (Homo sapiens): relations recorded in MSigDB transcription factor motif sets

BLMH has its expression controlled by BACH2; JUN; LHX3; MAFG; NFE2; NFE2L1; NFE2L2; PAX4; SP1; VSX1; ZBTB18.